Disease: Tangier Disease
Species: Homo sapiens
Database: DisGeNET, all sources
UMLS: C0039292
Class: Disease or Syndrome

Score 0.3 or more (1):
- ABCA1 (ATP binding cassette subfamily A member 1)

Score 0.1 to 0.3 (2):
- APOA1 (apolipoprotein A1)
- HEATR6 (HEAT repeat containing 6)

Score below 0.1, mostly text-mined (28):
- ABCA4 (ATP binding cassette subfamily A member 4)
- APOA2 (apolipoprotein A2)
- APOB (apolipoprotein B)
- APOE (apolipoprotein E)
- GPR162 (G protein-coupled receptor 162)
- HDL3 (Huntington-like neurodegenerative disorder 2)
- LPAL2 (lipoprotein(a) like 2 (pseudogene))
- ABCD1 (ATP binding cassette subfamily D member 1)
- APOA4 (apolipoprotein A4)
- CDC42 (cell division cycle 42)
- GJA1 (gap junction protein alpha 1)
- GPLD1 (glycosylphosphatidylinositol specific phospholipase D1)
- HSPG2 (heparan sulfate proteoglycan 2)
- LCAT (lecithin-cholesterol acyltransferase)
- LDLR (low density lipoprotein receptor)
- NPC1 (NPC intracellular cholesterol transporter 1)
- SERPINA1 (serpin family A member 1)
- PLA2G2A (phospholipase A2 group IIA)
- RAC1 (Rac family small GTPase 1)
- RAC2 (Rac family small GTPase 2)
- TERT (telomerase reverse transcriptase)
- PLA2G10 (phospholipase A2 group X)
- ABCG2 (ATP binding cassette subfamily G member 2 (JR blood group))
- ABCG1 (ATP binding cassette subfamily G member 1)
- NPC2 (NPC intracellular cholesterol transporter 2)
- ANGPTL3 (angiopoietin like 3)
- ABCB5 (ATP binding cassette subfamily B member 5)
- LINC01672 (long independently transcribed non-coding RNA 1672)
